# Ranbp3l

Organism: Mus musculus
Source: miEAA, miRTarBase mature

microRNAs (20):
mmu-miR-706 mmu-miR-298-5p mmu-miR-690 mmu-miR-297a-5p mmu-miR-10b-5p mmu-miR-362-3p mmu-miR-3065-5p mmu-miR-329-3p mmu-miR-10a-5p mmu-miR-546 mmu-miR-339-5p mmu-miR-1192 mmu-miR-495-3p mmu-miR-665-3p mmu-miR-1946a mmu-miR-804 mmu-miR-3089-5p mmu-miR-709 mmu-miR-1199-5p mmu-miR-1195
